Set: DG(24:0/0:0/20:5n3)
Species: Homo sapiens
Database: Harmonizome dataset HMDB Metabolites of Enzymes
Link: http://www.hmdb.ca/metabolites/HMDB56131
Set type: metabolite
Association: protein-metabolite associations by manual literature curation
Measurement: association by literature curation

Genes (108):
- AGK (acylglycerol kinase)
- AKAP13 (A-kinase anchoring protein 13)
- ARAF (A-Raf proto-oncogene, serine/threonine kinase)
- ARHGAP29 (Rho GTPase activating protein 29)
- ARHGAP45 (Rho GTPase activating protein 45)
- ARHGEF2 (Rho/Rac guanine nucleotide exchange factor 2)
- ARHGEF28 (Rho guanine nucleotide exchange factor 28)
- AWAT1 (acyl-CoA wax alcohol acyltransferase 1)
- AWAT2 (acyl-CoA wax alcohol acyltransferase 2)
- BRAF (B-Raf proto-oncogene, serine/threonine kinase)
- CDC42BPA (CDC42 binding protein kinase alpha)
- CDC42BPB (CDC42 binding protein kinase beta)
- CDC42BPG (CDC42 binding protein kinase gamma)
- CDIPT (CDP-diacylglycerol--inositol 3-phosphatidyltransferase)
- CDS1 (CDP-diacylglycerol synthase 1)
- CDS2 (CDP-diacylglycerol synthase 2)
- CEL (carboxyl ester lipase)
- CHPT1 (choline phosphotransferase 1)
- CIT (citron rho-interacting serine/threonine kinase)
- DAGLA (diacylglycerol lipase alpha)
- DAGLB (diacylglycerol lipase beta)
- DEF8 (differentially expressed in FDCP 8 homolog)
- DGAT1 (diacylglycerol O-acyltransferase 1)
- DGAT2 (diacylglycerol O-acyltransferase 2)
- DGAT2L6 (diacylglycerol O-acyltransferase 2 like 6)
- DGKA (diacylglycerol kinase alpha)
- DGKB (diacylglycerol kinase beta)
- DGKD (diacylglycerol kinase delta)
- DGKE (diacylglycerol kinase epsilon)
- DGKG (diacylglycerol kinase gamma)
- DGKH (diacylglycerol kinase eta)
- DGKI (diacylglycerol kinase iota)
- DGKK (diacylglycerol kinase kappa)
- DGKQ (diacylglycerol kinase theta)
- GAL3ST1 (galactose-3-O-sulfotransferase 1)
- GMIP (GEM interacting protein)
- KSR1 (kinase suppressor of ras 1)
- KSR2 (kinase suppressor of ras 2)
- LIPC (lipase C, hepatic type)
- LIPE (lipase E, hormone sensitive type)
- LIPF (lipase F, gastric type)
- LIPG (lipase G, endothelial type)
- LPL (lipoprotein lipase)
- MOGAT1 (monoacylglycerol O-acyltransferase 1)
- MOGAT2 (monoacylglycerol O-acyltransferase 2)
- MOGAT3 (monoacylglycerol O-acyltransferase 3)
- MYO9B (myosin IXB)
- PCYT1A (phosphate cytidylyltransferase 1A, choline)
- PGS1 (phosphatidylglycerophosphate synthase 1)
- PITPNM1 (phosphatidylinositol transfer protein membrane associated 1)
- PLCB1 (phospholipase C beta 1)
- PLCB2 (phospholipase C beta 2)
- PLCB3 (phospholipase C beta 3)
- PLCB4 (phospholipase C beta 4)
- PLCD1 (phospholipase C delta 1)
- PLCD3 (phospholipase C delta 3)
- PLCD4 (phospholipase C delta 4)
- PLCE1 (phospholipase C epsilon 1)
- PLCG1 (phospholipase C gamma 1)
- PLCG2 (phospholipase C gamma 2)
- PLCH1 (phospholipase C eta 1)
- PLCH2 (phospholipase C eta 2)
- PLCZ1 (phospholipase C zeta 1)
- PLEKHM1 (pleckstrin homology and RUN domain containing M1)
- PLEKHM3 (pleckstrin homology domain containing M3)
- PLPP1 (phospholipid phosphatase 1)
- PLPP2 (phospholipid phosphatase 2)
- PLPP3 (phospholipid phosphatase 3)
- PNLIP (pancreatic lipase)
- PNLIPRP1 (pancreatic lipase related protein 1)
- PNLIPRP2 (pancreatic lipase related protein 2 (gene/pseudogene))
- PNLIPRP3 (pancreatic lipase related protein 3)
- PNPLA2 (patatin like domain 2, triacylglycerol lipase)
- PNPLA3 (patatin like domain 3, 1-acylglycerol-3-phosphate O-acyltransferase)
- PNPLA4 (patatin like domain 4, phospholipase and triacylglycerol lipase)
- PRKCA (protein kinase C alpha)
- PRKCB (protein kinase C beta)
- PRKCD (protein kinase C delta)
- PRKCE (protein kinase C epsilon)
- PRKCG (protein kinase C gamma)
- PRKCH (protein kinase C eta)
- PRKCI (protein kinase C iota)
- PRKCQ (protein kinase C theta)
- PRKCZ (protein kinase C zeta)
- PRKD1 (protein kinase D1)
- PRKD2 (protein kinase D2)
- PRKD3 (protein kinase D3)
- RAF1 (Raf-1 proto-oncogene, serine/threonine kinase)
- RAPGEF2 (Rap guanine nucleotide exchange factor 2)
- RASGRP1 (RAS guanyl releasing protein 1)
- RASGRP2 (RAS guanyl releasing protein 2)
- RASGRP4 (RAS guanyl releasing protein 4)
- RASSF1 (Ras association domain family member 1)
- ROCK1 (Rho associated coiled-coil containing protein kinase 1)
- ROCK2 (Rho associated coiled-coil containing protein kinase 2)
- SGMS1 (sphingomyelin synthase 1)
- SGMS2 (sphingomyelin synthase 2)
- SLC27A1 (solute carrier family 27 member 1)
- STAC3 (SH3 and cysteine rich domain 3)
- TNS2 (tensin 2)
- TRPC3 (transient receptor potential cation channel subfamily C member 3)
- TRPC6 (transient receptor potential cation channel subfamily C member 6)
- TRPC7 (transient receptor potential cation channel subfamily C member 7)
- UNC13A (unc-13 homolog A)
- UNC13B (unc-13 homolog B)
- UNC13C (unc-13 homolog C)
- VAV2 (vav guanine nucleotide exchange factor 2)
- VAV3 (vav guanine nucleotide exchange factor 3)
